# Clomocycline Action Pathway

Organism: Homo sapiens
Source: SMPDB, Enrichment Map gene sets

Genes (1):
- rplS

Identifier: SMP0000262
